Gene list: Neuroendocrine Cell Trachea Mouse
Species: Mus musculus
Database: Enrichr library CellMarker 2024
Set type: marker genes of a cell type
Resource: http://bio-bigdata.hrbmu.edu.cn/CellMarker/

Genes (449):
Abr, Acot7, Actl6b, Actr3b, Adat1, Adcy1, Adgrg1, Adprh, Agpat4, Aip, Amph, Anapc16, Anapc4, Ano8, Aopep, Ap3b2, Ap3m1, Aplp1, Arg1, Arhgef9, Armc8, Arpc5l, Ascl1, Atp2c1, Atp6v0e2,
Atp6v1b2, Atp6v1c1, Atp8a1, Atp8b1, B4galt2, Bex1, Bex4, Bhlhe41, Bnip3l, Bzw2, C2cd4b, Cacna1a, Cacna2d1, Cacnb3, Calca, Camk1d, Camk2n1, Camk2n2, Cbarp, Cbfa2t3, Ccdc136, Ccn3, Cd200, Cd9, Cdc14b,
Cdc50b, Cdhr1, Cdk14, Cdk5r1, Cdo1, Celf3, Celf4, Cers6, Chd6, Chga, Chgb, Chkb, Cib2, Cib3, Cirbp, Clcn4, Clstn2, Clstn3, Cnksr2, Cnot6l, Cnpy1, Col8a1, Commd4, Copz1, Cpe,
Cplx2, Creld1, Crmp1, Ctf1, Cul1, Cxcl13, Dach1, Dcaf7, Dctn6, Ddc, Ddx11, Dennd2a, Dgkz, Dip2c, Disp2, Dlg4, Dll3, Dmpk, Dnajc12, Dnajc6, Dner, Dohh, Dpp6, Dpp9, Dusp26,
Eef1akmt1, Eeig2, Eid1, Eid2, Eif1b, Eif4e3, Elavl4, Elovl6, Elp3, Enho, Ephb3, Ephb6, Esyt3, Etfa, Ets2, Extl2, Fam114a2, Fam174a, Fam174b, Fam20b, Fam241b, Fam98a, Fbxl16, Fbxo44, Fdft1,
Fgf13, Fgf14, Fmn2, Fndc10, Foxa2, Fut2, Rufy3, Gabbr1, Gabrq, Gadd45g, Gch1, Gdi1, Gfi1, Glce, Glis3, Gmds, Gmpr, Gnao1, Gng10, Gnl3l, Gnptg, Golga7b, Gprasp2, Grik5, Gspt1,
Guk1, Gyg1, Gzma, H2ac18, H2ac21, H2ac25, H3c14, Habp4, Hdgfl3, Hes6, Homer2, Hoxb2, Hoxb3, Hoxb5, Hyou1, Id4, Idi1, Idnk, Ifrd1, Igfals, Igfbp5, Igsf9, Inppl1, Insm1, Insrr,
Ints6l, Ip6k2, Ipo5, Ireb2, Irf6, Itpa, Jarid2, Kcnb2, Kcnc1, Kcnh2, Kcnh3, Kcnip2, Kcnip3, Kcnj1, Kcnk3, Kdm4b, Kdm7a, Khdrbs3, Kif1a, Kif5c, Klc1, Klhl7, Ldlr, Lemd3, Lmnb2,
Lrba, Lrch3, Lrp11, Lrp3, Ly6h, Lysmd2, Magec2, Mageh1, Magi2, Map1b, Map3k15, Gck, Mapk8ip2, Mboat2, Mcf2l, Mef2a, Meis2, Men1, Mettl26, Mff, Mfng, Mien1, Mindy2, Mlf2, Mnat1,
Mrap, Msrb1, Mtch1, Mthfd2, Mtor, Mvb12b, Nalf1, Ncam1, Ndn, Ndufv2, Nefh, Nell1, Neto1, Nfasc, Nfatc2, Ngf, Nipsnap1, Npdc1, Npy1r, Nrxn1, Nsf, Nyap1, Ogfrl1, Ogt, Olfm1,
Otud6b, Palmd, Pank4, Parp6, Pclo, Pcsk1, Pcsk2, Pcyox1, Pde8b, Peg3, Pex5l, Pgbd5, Phax, Phip, Phpt1, Phyh, Phyhipl, Pigp, Pip4p2, Pip5k1b, Pirt, Pithd1, Pja2, Pkib, Pak1,
Plekhb2, Plekho2, Plxna2, Pnma8b, Polr2d, Ppme1, Praf2, Prkaa1, Prkacb, Prom2, Prox1, Prune2, Psip1, Psmc6, Ptchd4, Ptgdr, Pgf, Ptp4a3, Ptprn, Ptprz1, Purb, Qrich1, Rab11a, Rab39b, Rab3a,
Rab3b, Rab3c, Rabggtb, Ranbp6, Rap1gap, Rapgef4, Rasgef1a, Rcor1, Rcor3, Resp18, Ret, Rev1, Rimbp2, Rims3, Rnf150, Rock1, Rpa1, Rrm2b, Rtl8a, Rtl8b, Rundc3a, Runx1t1, Samd10, SCD5, Scg5,
Scml4, Scn3a, Scn9a, Sdhaf1, Sema3e, Serinc1, Serpinb12, Serpine2, Serpini1, Setd3, Sez6l2, Sfrp5, Sgcg, Sgsm1, Sgsm2, Sh3glb2, Sh3yl1, Skap1, Slc18a1, Slc22a17, Slc25a16, Slc25a4, Slc26a9, Slc35a5, Slc35d3,
Slc35g2, Slc36a1, Slc38a5, Slc39a6, Slc41a2, Slc5a6, Slc7a14, Slc9d1, Smim26, Smoc2, Smpd3, Snap25, Snca, Snrpn, Snx1, Snx33, Socs7, Sowahc, Sox1, Spcs3, Spock2, Spock3, Srebf2, Ssbp3, St7l,
St8sia5, Stard4, Stau2, Stmn2, Stxbp1, Sult2b1, Sv2a, Svil, Svip, Syp, Syt1, Syt11, Syt2, Syt4, Syt7, Tbc1d10b, Tbc1d9, Tbcc, Tcerg1l, Tecpr1, Thoc5, Timm29, Tle1, Tmcc2, Tmed4,
Tmed8, Tmem158, Tmem163, Tmem164, Tmem171, Tmem184b, Tmem59, Tmod2, Tmprss4, Tmtc4, Tnpo1, Tnrc6b, Tox, Trim35, Trim62, Trim67, Trip4, Tshz2, Tspan7, Tspyl4, Ttc28, Ttc3, Ttc39b, Tubb3, Twf2,
Ube4a, Ubqln2, Uchl1, Ugcg, Unc13a, Unc80, Usp48, Utp20, Vamp2, Vil1, Vma12, Vmac, Vstm2a, Vwf, Wdr48, Wdr6, Xbp1, Zbtb22, Zcchc18, Zdhhc14, Zfp46, Zfp661, Zmynd8, Znrf1
